microRNA set: hsa00071 Fatty acid metabolism
Species: Homo sapiens
Database: miEAA, miRWalk Pathways mature

microRNAs (54):
- hsa-miR-7-5p
- hsa-miR-1260b
- hsa-miR-31-3p
- hsa-miR-375-3p
- hsa-miR-370-3p
- hsa-miR-215-5p
- hsa-miR-221-3p
- hsa-miR-16-5p
- hsa-miR-191-5p
- hsa-miR-1229-3p
- hsa-miR-15b-5p
- hsa-miR-877-5p
- hsa-miR-100-5p
- hsa-miR-155-5p
- hsa-miR-193b-3p
- hsa-miR-132-3p
- hsa-miR-378a-3p
- hsa-miR-335-5p
- hsa-miR-421
- hsa-miR-34a-5p
- hsa-miR-98-5p
- hsa-miR-152-3p
- hsa-miR-93-3p
- hsa-miR-23b-3p
- hsa-miR-9-5p
- hsa-miR-340-5p
- hsa-let-7f-5p
- hsa-miR-92a-3p
- hsa-miR-26b-5p
- hsa-miR-186-5p
- hsa-miR-106b-5p
- hsa-miR-484
- hsa-miR-124-3p
- hsa-miR-30a-5p
- hsa-miR-21-5p
- hsa-miR-130b-5p
- hsa-miR-615-3p
- hsa-miR-92b-5p
- hsa-miR-151a-3p
- hsa-miR-27a-3p
- hsa-miR-20a-5p
- hsa-miR-1226-3p
- hsa-miR-99b-5p
- hsa-miR-197-3p
- hsa-miR-328-3p
- hsa-miR-192-5p
- hsa-let-7b-5p
- hsa-let-7a-5p
- hsa-miR-497-5p
- hsa-miR-10a-5p
- hsa-miR-128-3p
- hsa-miR-1-3p
- hsa-miR-877-3p
- hsa-miR-99a-5p
